ZNF326 (zinc finger protein 326)
Homo sapiens, ChEA3 tissue library, lung

Content: genes co-expressed with the factor in samples of this tissue

Co-expressed genes (300):
RPL23AP17, RPS3P1, SLC10A1, RP11-97F8.1, DEFB133, ZNF736P1Y, CTD-2623N2.3, AC027612.1, AC080002.1, RP11-585K6.2, RP11-113K21.1, AC007387.2, TRMT112P1, RP5-882O7.1, PTCHD3P2, AC066692.3, RP11-775L16.1, RP11-485M7.1, HSPE1P2, TAS2R13, SMCO1, XRCC6P1, RPL29P12, CTD-3006G17.2, RPL23AP15,
RP11-738O11.13, PMP2, AC007325.1, ATG14, MS4A5, CH17-333M13.1, RPL32P33, RP11-298A10.1, RPL23AP61, NPHP3, KLF2P1, GRID1, MKRN2OS, RP5-1174J21.1, OFD1P6Y, EVX2, COX4I1P2, ATXN2, CCL28, RDM1, CACNG1, SLC22A24, AC073072.1, LCE1A, RP11-1094M14.1,
AL358852.1, ZNF780B, IGKV1D-42, RP11-744K17.8, NOTO, CDCA7, GPR26, LAIR2, RP11-114G11.3, STK33P1, CTD-2036J7.1, YTHDC1, MAP1LC3C, ADAM1B, RP11-548B3.3, VSTM2B, GFRAL, SREK1, RSRC2, RMC1, KCNA7, HGFAC, CTD-2542C24.2, USP9YP3, RP11-466F5.6,
NKTR, UNC119, RP11-218F4.2, RP3-369A17.2, AC087163.2, SLC17A7, TERB1, ARID4A, ZSCAN29, SRSF11, C19orf44, RPS8P6, HERC2P9, PIWIL1, RP11-156G14.6, AC073072.7, EEF1GP3, CYP4F30P, TERB2, FNBP1P1, CTCF, LUC7L3, RPL23AP41, GOLGA8Q, ZIK1P1,
ARHGAP42P5, PAX4, FZD3, CARF, CDH18, CTB-167G5.6, PTBP2, ABI2, RPL23AP78, ABRAXAS1, RBM25, ZNF662, PLA2G2D, AC131263.1, RBM26, UBE2Q2P2, GOLGA8IP, AC008280.1, NECTIN4-AS1, CCNT1, RP11-307O1.1, MCF2, KRT17P5, MBTD1, DNAJC18,
DDI2, ZCCHC8, ENOSF1, MYEF2, SLC23A3, ZNF639, TENT4B, SCAI, ZNF20, MGAT4EP, SERPINA10, TPM4P1, FAM78B, RP11-551L14.4, SECISBP2, SMARCC2, RP11-544A12.5, CFAP96, RARRES2P1, PCDHA10, UBN2, PCDHA9, ZFP30, LRRC37A3, AGO3,
TUT4, NSUN5P1, SH3GL1P1, GUSBP3, HPS4, SH3GL3, TIA1, UBAC1, IGHVII-28-2, C2orf81, ZNF716, AC004967.7, MYL10, ZNF484, TPH2, CNPY1, DGKB, POGZ, TRIM33, MAPKAPK5, BNIP3P28, MYOM3, ZNF280D, SFSWAP, MCRIP2P1,
SYT2, FADS6, LRCH3, NR1I3, RFTN2, PNN, PLEKHD1, ZNF558, ANGEL2, ARHGDIG, KCNC4, DENND4C, RPL23AP3, OR7E46P, RP11-606M12.1, SYNPR, ZNF224, RP11-289I10.2, GOLGA6L9, FANCC, GUSBP5, ETF1P2, ZNF814, PTPN3, RP11-630I5.1,
CTD-3092A11.1, N4BP2L2, LRRC3, TTYH2, VASH2, RGS12, ZNF37BP, TUBGCP4, AL353662.1, HNRNPH1, RP11-124L9.1, SGSM1, RP11-111M22.2, RP11-365F18.3, DMAC2L, ZMYM6, RPL21P106, ZBED5, FGF22, SEH1L, WNK4, DMTF1, TPO, ITSN1, ASMT,
LRIG2, RAD51D, C17orf75, TUBGCP5, ZC3H14, PLEKHA5, GFOD2, CCDC14, TCTN2, MTND2P12, B3GALT1, CENATAC, CDH8, ZNF514, MDM4, ARID1A, NASP, DOP1B, CCDC150, S100PBP, PHACTR4, ZNF431, RP11-760D2.13, ZNF891, GATAD1,
SFXN2, MYO3A, UPF3A, MTND1P10, THPO, RPAIN, TMEM67, SFT2D2, ARIH2OS, GEN1, ZNF157, ZNF789, MPV17L, HNRNPA1P4, RBM4, CABP1, NANOGP1, ATXN3, OPRD1, RGS9, RP11-111F16.2, CCDC66, AC073551.1, ATP1A4, AL596220.1,
CNKSR3, ZNF682, SMAD2, LMLN, CYP1A2, DRC8, ZKSCAN7, RP1-261D10.1, PDILT, ZNF713, CCDC171, BMS1P1, MDS2, ZKSCAN3, PPP5D1P, ARHGAP28, NR2C2, SFPQ, CAGE1, ZNF445, AEBP2, MYSM1, EP400P1, KATNAL2, GOLGA6L4
